CAD
Homo sapiens, miEAA, NPInter mature

microRNAs (31):
- hsa-miR-455-3p
- hsa-miR-224-3p
- hsa-miR-18b-3p
- hsa-miR-18a-3p
- hsa-miR-552-3p
- hsa-miR-222-3p
- hsa-miR-219a-5p
- hsa-miR-764
- hsa-miR-186-3p
- hsa-miR-936
- hsa-miR-3129-5p
- hsa-miR-143-3p
- hsa-miR-429
- hsa-miR-505-3p
- hsa-miR-21-3p
- hsa-miR-1183
- hsa-miR-943
- hsa-miR-423-3p
- hsa-miR-34c-5p
- hsa-miR-1205
- hsa-miR-199a-3p
- hsa-miR-888-3p
- hsa-miR-199b-3p
- hsa-miR-377-3p
- hsa-miR-590-3p
- hsa-miR-375-3p
- hsa-miR-296-3p
- hsa-miR-331-3p
- hsa-miR-486-3p
- hsa-miR-34a-3p
- hsa-miR-301a-3p
